Organism: Homo sapiens
Source: DSigDB
Evidence: kinase inhibitor profiling, Roche panel

Targets (1):
- FLT3 (fms related receptor tyrosine kinase 3): Ki 5.01187 nM

Compound: Kinome_577
